CTA-204B4.6
Homo sapiens, miEAA, NPInter precursor

microRNAs (13):
hsa-mir-448 hsa-mir-421 hsa-mir-181d hsa-mir-4292 hsa-mir-320a hsa-mir-107 hsa-mir-3138 hsa-mir-4526 hsa-mir-1305 hsa-mir-4519 hsa-mir-1301 hsa-mir-6124 hsa-mir-4641
